ICD10:Q615
Homo sapiens, DISEASES (Jensen lab), knowledge channel; confidence from 1 to 5

Genes annotated directly: confidence 5, MedlinePlus | confidence 4, UniProtKB-KW (13):
TMEM67 TTC21B WDR19 NPHP3 NPHP1 ANKS6 INVS CEP83 NEK8 GLIS2 CEP164 ZNF423 NPHP4

Genes annotated directly: confidence 4, UniProtKB-KW (9):
CEP290, DCDC2, IFT54, IQCB1, MAPKBP1, SDCCAG8, SLC41A1, UMOD, XPNPEP3
